Compound: PD183141
Species: Homo sapiens
Database: Probes & Drugs

Targets (6):
- HTR2A (5-hydroxytryptamine receptor 2A): biochemical pActivity 5.5
- ADRA2C (adrenoceptor alpha 2C): biochemical pActivity 5.05
- ADRA2A (adrenoceptor alpha 2A): biochemical pActivity 5.05
- NISCH (nischarin): biochemical pActivity 7.92
- HTR7 (5-hydroxytryptamine receptor 7): biochemical pActivity 5.85
- ADRA2B (adrenoceptor alpha 2B): biochemical pActivity 5.05
